Gene list: Arrhythmogenic Right Ventricular Dysplasia
Species: Homo sapiens
Database: Enrichr library DisGeNET
Set type: genes associated with a disease
Resource: https://www.disgenet.org

Genes (41):
AAVS1, ACTN2, AKAP6, ANKRD1, ARVD3, CDH2, CTNNA3, CTNNB1, DES, DSC2, DSG2, DSP, ERVK-15, GAPDH, GFAP, GJA1, GJA5, GJC1, HCN4, ISL1, ISM2, JUP, LDB3, LMNA, MEF2C,
MET, PKP2, PLN, PPARA, PPARG, PPP1R13L, PRKG1, RYR2, SCN10A, SCN5A, STRN, SYN3, TGFB3, TMEM43, TP63, TTN
